Organism: Nakaseomyces glabratus CBS 138
Source: Gene Ontology annotations
Aspect: cellular component
Evidence codes: IEA electronic annotation

Genes annotated directly (2):
- CAGL0F05269g: located in, IEA
- CAGL0F06545g: located in, IEA

GO term: exocytic vesicle
A transport vesicle that mediates transport from an intracellular compartment to the plasma membrane, and fuses with the plasma membrane to release various cargo molecules, such as proteins or hormones, by exocytosis.
Identifier: GO:0070382
Synonyms: exocytic constitutive secretory pathway transport vesicle; exocytotic vesicle
Parent terms: is a transport vesicle; is a secretory vesicle
